Disease: Hypophosphatemic Rickets
Species: Homo sapiens
Database: DisGeNET, all sources
UMLS: C1704375
Class: Disease or Syndrome

Score 0.3 or more (1):
FGF23

Score 0.1 to 0.3 (14):
- PHEX (phosphate regulating endopeptidase X-linked)
- DMP1 (dentin matrix acidic phosphoprotein 1)
- ENPP1 (ectonucleotide pyrophosphatase/phosphodiesterase 1)
- CLCN5 (Cl-/H+ antiporter 5)
- SLC34A3 (solute carrier family 34 member 3)
- NRAS (NRAS proto-oncogene, GTPase)
- CTNS (cystinosin, lysosomal cystine transporter)
- FAH (fumarylacetoacetate hydrolase)
- FBN1 (fibrillin 1)
- HNF4A (hepatocyte nuclear factor 4 alpha)
- HRAS (HRas proto-oncogene, GTPase)
- KRAS (KRas proto-oncogene, GTPase)
- NAB2 (NGFI-A binding protein 2)
- STAT6 (signal transducer and activator of transcription 6)

Score below 0.1, mostly text-mined (14):
PTH, MEPE, AVPR2, CYP24A1, FGF9, FGF14, GH1, SERPINF1, SLC2A2, VDR, XPR1, SGK3, FGF20, FAM20C
